# GMEB1 (glucocorticoid modulatory element binding protein 1) (part 2 of 2)

Organism: Homo sapiens
Source: GTRD 20.06
Method: at least one ChIP-seq meta-cluster of the factor in the promoter, -1000 to +100 bp from the transcription start site

Bound genes, continued:
LMTK2, LMTK3, LNC-LBCS, LOC100289230, LOC100505942, LOC100506235, LOC100652758, LOC100996437, LOC100996660, LOC101927687, LOC101927793, LOC101928053, LOC101928087, LOC105370532, LOC105370921, LOC105372430, LOC105372480, LOC105372738, LOC107984643, LOC107984948, LOC122526780, LOC124900179, LOC124900193, LOC124900275, LOC124900339,
LOC124900375, LOC124901355, LOC124901405, LOC124902453, LOC124903031, LOC124903667, LOC124903852, LOC124904631, LOC124904701, LOC124905119, LOC127814295, LOC730098, LOH12CR2, LONP1, LONP2, LPXN, LRBA, LRFN4, LRIG1, LRIG2, LRIG2-DT, LRP2BP, LRP4-AS1, LRP6, LRPPRC,
LRR1, LRRC20, LRRC23, LRRC27, LRRC28, LRRC37A3, LRRC37A6P, LRRC40, LRRC41, LRRC42, LRRC46, LRRC51, LRRC56, LRRC57, LRRC59, LRRC61, LRRIQ3, LRSAM1, LSG1, LSM10, LSM12, LSM14B, LSM4, LSM5, LSM8,
LSS, LTA4H, LTAP1, LTBP3, LTBR, LTO1, LUC7L, LUC7L2, LYN, LYPLAL1, LYPLAL1-DT, LYRM1, LYRM2, LYRM4, LYSMD1, LYSMD3, LZIC, LZTR1, LZTS2, MACC1, MACO1, MAD2L1, MAD2L1BP, MAF1, MAFF,
MAFG-AS1, MAG, MAGEA12, MAGEB1, MAGEB2, MAGEC2, MAGT1, MAK16, MALT1, MAML1, MAML3, MAN1A1, MAN1A2, MAN1B1, MAN1B1-DT, MANBAL, MANEAL, MAP1LC3B, MAP2K1, MAP2K4P1, MAP2K5, MAP2K5-DT, MAP2K7, MAP3K10, MAP3K11,
MAP3K12, MAP3K14, MAP3K7, MAP3K9, MAP3K9-DT, MAP4, MAP4K5, MAPDA, MAPRE1, MARCHF4, MARCHF5, MARCHF8, MARS2, MASTL, MAT2B, MATCAP1, MATCAP2, MATN1-AS1, MATR3, MAU2, MAX, MBD1, MBD3, MBLAC2, MBOAT2,
MBP, MBTD1, MBTPS1, MBTPS2, MCAT, MCCC1, MCM10, MCM2, MCM3AP-AS1, MCM4, MCM7, MCM8, MCM8-AS1, MCMBP, MCPH1, MCPH1-DT, MCRIP2, MCRS1, MDC1, MDH1, MDH1B, MDM4, MDN1, MDP1, MEA1,
MEAF6, MECOM, MECR, MED11, MED15, MED17, MED19, MED20, MED23, MED26, MED29, MED30, MED4, MED7, MED8, MEF2A, MEF2C-AS2, MEGF6, MEIS2, MEN1, MEPCE, METAP1, METAP1D, METTL15, METTL23,
METTL25, METTL25B, METTL26, METTL2B, METTL3, METTL4, MEX3B, MFAP1, MFAP3, MFF, MFF-DT, MFN2, MFSD1, MFSD11, MGAT2, MGME1, MGRN1, MGST1, MGST2, MIA2, MIA2-AS1, MIA3, MICOS13, MIEF2, MIGA1,
MIMS1, MINCR, MINDY1, MINK1, MIPEP, MIPEPP3, MIR141, MIR191, MIR193A, MIR194-2HG, MIR22HG, MIR3181, MIR3189, MIR345, MIR3667HG, MIR378D2HG, MIR3912, MIR425, MIR4258, MIR4441, MIR4449, MIR4479, MIR4512, MIR4522, MIR4659B,
MIR4674, MIR4690, MIR4727, MIR4734, MIR4754, MIR4766, MIR4795, MIR4999, MIR5087, MIR5091, MIR5188, MIR548AL, MIR592, MIR638, MIR6737, MIR6821, MIR6853, MIR7-3, MIR7-3HG, MIRLET7I, MIRLET7IHG, MIS12, MIS18BP1, MISFA, MITD1,
MIX23, MKNK2, MKRN1, MKRN2, MLH1, MLLT1, MLLT10, MMAB, MMACHC, MMADHC, MMP24OS, MMUT, MND1, MNS1, MNT, MOB3A, MOB4, MOCS1, MON1B, MORC1, MORF4L2, MORN1, MORN2, MOSPD2, MPHOSPH6,
MPHOSPH8, MPHOSPH9, MPI, MPV17L2, MRFAP1, MRFAP1L1, MRM3, MRNIP, MRNIP-DT, MRPL1, MRPL10, MRPL11, MRPL13, MRPL16, MRPL18, MRPL20-AS1, MRPL21, MRPL24, MRPL27, MRPL28, MRPL30, MRPL32, MRPL36, MRPL37, MRPL38,
MRPL39, MRPL4, MRPL40, MRPL42, MRPL45, MRPL46, MRPL47, MRPL48, MRPL49, MRPL50, MRPL51, MRPL52, MRPL53, MRPL54, MRPS10, MRPS11, MRPS12, MRPS14, MRPS15, MRPS17, MRPS18A, MRPS18C, MRPS21, MRPS23, MRPS27,
MRPS28, MRPS31, MRPS31P5, MRPS33, MRRF, MSL3, MSL3P1, MSMO1, MSTO1, MTBP, MTCH2, MTCO3P12, MTDH, MTERF4, MTF1, MTF2, MTG1, MTHFD1L, MTHFD2L, MTHFR, MTIF2, MTIF3, MTLN, MTMR10, MTMR12,
MTMR3, MTMR9, MTND1P22, MTO1, MTOR, MTRES1, MTRF1, MTRFR, MTRR, MTTP, MTX2, MUL1, MUTYH, MVK, MXI1, MYCBP2, MYDGF, MYL12A, MYL3, MYL4, MYL6B, MYO18A, MYO9B, MYOM2, MZF1,
MZT1, MZT2A, N4BP2L2, NAA11, NAA60, NAB2, NABP1, NACA, NADK2, NAF1, NAGK, NAIF1, NALT1, NAP1L1, NAP1L4, NAPA, NAPB, NARS1, NARS2, NASP, NAT10, NAT9, NBEAL1, NBN, NBPF15,
NBPF19, NBR1, NCAPD2, NCAPG2, NCAPH2, NCBP1, NCBP2, NCBP2AS2, NCDN, NCEH1, NCK1, NCK1-DT, NCKIPSD, NCLN, NCOA3, NCOA5, NCOA6, NCSTN, NDC1, NDC80, NDEL1, NDUFA3, NDUFA7, NDUFAB1, NDUFAF1,
NDUFAF3, NDUFAF5, NDUFAF6, NDUFAF8, NDUFB1, NDUFB10, NDUFB5, NDUFB6, NDUFB7, NDUFB8, NDUFB9, NDUFC2, NDUFC2-KCTD14, NDUFS3, NDUFS4, NDUFS5, NDUFS6, NDUFS8, NDUFV1, NDUFV1-DT, NDUFV2, NDUFV3, NECAB2, NEDD8, NEDD8-MDP1,
NEIL1, NEK1, NEK4, NEK9, NELFA, NELFE, NEMP1, NEMP2, NEMP2-DT, NEPRO-AS1, NEU1, NF2, NFATC2IP, NFE2, NFE2L1, NFE2L1-DT, NFIC, NFKB2, NFKBIB, NFKBID, NFKBIL1, NFRKB, NFS1, NFXL1, NFYA,
NGDN, NGLY1, NGRN, NHLRC3, NICOL1, NIPSNAP2, NKAIN4, NKILA, NKIRAS1, NKTR, NKX3-2, NLE1, NLK, NME1, NME1-NME2, NME4, NME7, NMNAT1, NMRAL1, NMT1, NOC3L, NOC4L, NOD1, NOL10, NOL11,
NOL12, NOL6, NOL8, NOLC1, NOP10, NOP16, NOP2, NOP53, NOP58, NOP9, NOSIP, NOTCH1, NPEPPS, NPEPPSP1, NPHP3, NPHP3-ACAD11, NPHP3-AS1, NPL, NPLOC4, NPM1, NPRL2, NR1H2, NR1H3, NR2C2AP, NR2F6,
NR4A1, NR4A2, NR6A1, NRBF2, NRDC, NRDE2, NRF1, NRL, NRXN2, NSA2, NSD2, NSD3, NSMCE3, NSRP1, NSUN4, NSUN6, NT5DC3, NTAN1, NTHL1, NTMT1, NTNG2, NUBP2, NUBPL, NUCB1, NUCLEOLIN,
NUDC, NUDCD1, NUDCD2, NUDCD3, NUDT13, NUDT18, NUDT19P5, NUDT21, NUDT3, NUDT9, NUF2, NUFIP2, NUMA1, NUP153, NUP205, NUP35, NUP37, NUP42, NUP43, NUP50, NUP50-DT, NUP58, NUP85, NUP98, NUS1,
NUSAP1, NUTF2, NUTM1, NUTM2A-AS1, NXF1, NXT2, OARD1, OASL, OBSCN-AS1, OBSL1, OCIAD1, ODAD3, ODC1, ODF2L, OGDH, OGDHL, OGFOD1, OIP5, OIP5-AS1, OLA1, OPA3, OR4G3P, OR4G6P, OR7G3, ORC2,
ORC5, ORMDL1, ORMDL2, ORMDL3, OS9, OSBP, OSCAR, OSGIN2, OSTM1, OTULIN, OXA1L, OXA1L-DT, OXSM, OXSR1, P3H3, P4HA2, P4HB, P4HTM, PA2G4, PABPC1, PACRGL, PAF1, PAFAH1B2, PAFAH2, PAICS,
PAIP2B, PAK1, PAK1IP1, PALB2, PALS2, PAN2, PANK1, PANK3, PANK4, PANX1, PAPOLA, PAQR3, PAQR4, PAQR9, PAQR9-AS1, PARD6A, PARK7, PARP1, PARP10, PARP11, PARP6, PARPBP, PARVB, PASK, PATL1,
PATL1-DT, PATZ1, PAXBP1, PBRM1, PC, PCBP1-AS1, PCBP2, PCCA, PCCB, PCDH1, PCDH9, PCED1A, PCGF1, PCID2, PCM1, PCMT1, PCNA, PCNP, PCNX3, PCNX4, PCNX4-DT, PCOLCE, PCOLCE-AS1, PCSK4, PCYT1A,
PDCD10, PDCD5, PDCD6, PDCD6IPP2, PDCL, PDE11A, PDE1B, PDE3B, PDE4A, PDE4C, PDE4DIPP6, PDE6D, PDE7A, PDE8A, PDGFA, PDHA1, PDIA4, PDIA5, PDIK1L, PDK2, PDK3, PDP1, PDP2, PDPR, PDPR2P,
PDS5B, PDXK, PDZD11, PDZD8, PEAK1, PEMT, PER1, PER2, PES1, PET100, PET117, PEX1, PEX10, PEX11G, PEX13, PEX26, PEX3, PFDN1, PFDN5, PFKFB2, PFKM, PFN4, PGAM1, PGAM5, PGAP2,
PGBD2, PGD, PGK1, PGLS, PGLS-DT, PGM2L1, PGM3, PGPEP1, PGRMC2, PHF12, PHF13, PHF20, PHF23, PHF3, PHF6, PHF7, PHF8, PHIP, PHLPP1, PHOSPHO2, PHPT1, PHRF1, PHTF2, PIAS1, PIAS4,
PICALM, PICK1, PIDD1, PIERCE2, PIEZO1, PIF1, PIGA, PIGB, PIGBOS1, PIGC, PIGP, PIGQ, PIGT, PIGU, PIGZ, PIH1D1, PIK3AP1, PIK3R4, PIKFYVE, PINX1, PIP4K2A, PIP5K1A, PIP5K1C, PIPOX, PISD,
PITPNA, PITPNB, PITRM1, PITX1, PIWIL4, PKD2L2, PKM, PKMYT1, PKN2, PKNOX1, PKP4, PLA2G15, PLAA, PLAAT1, PLAUR, PLCD3, PLCG1, PLCH1, PLCL1, PLD6, PLEC, PLEKHB2, PLEKHM1, PLEKHM1P1, PLEKHM3,
PLK1, PLPBP, PLSCR3, PLSCR4, PLXDC1, PMEL, PMEPA1, PMPCB, PMS1, PMS2, PNKD, PNPLA3, PNPLA6, PNPLA7, PNPLA8, PNPO, PNPT1, PNRC1, POC1B-GALNT4, PODXL2, POGLUT1, POGLUT3, POLA1, POLB, POLD1,
POLD3, POLE3, POLG, POLG-DT, POLG2, POLI, POLK, POLR1A, POLR1B, POLR1C, POLR1E, POLR1F, POLR1G, POLR2C, POLR2F, POLR2G, POLR2J4, POLR2M, POLR3B, POLR3D, POLR3E, POLR3F, POLR3G, POLR3H, POM121,
POMT2, POP7, PORCN, PORCN-DT, POT1, POTEF, POU2F1, POU4F1, POU6F1, PPA2, PPARD, PPAT, PPCS, PPFIA3, PPIG, PPIL2, PPIL4, PPIP5K2, PPM1B, PPM1E, PPME1, PPP1CB, PPP1R11, PPP1R12B, PPP1R12C,
PPP1R13L, PPP1R14B, PPP1R14B-AS1, PPP1R15A, PPP1R15B, PPP1R18, PPP1R1B, PPP1R21, PPP1R37, PPP1R3D, PPP1R3E, PPP1R7, PPP1R8, PPP2CA, PPP2R1A, PPP2R3B, PPP2R3C, PPP2R5A, PPP2R5B, PPP3R1, PPP4R2, PPP4R3A, PPP4R3B, PPP4R3B-DT, PPP6C,
PPP6R1, PPRC1, PPT1, PPT2, PPT2-EGFL8, PQBP1, PRADC1, PRAME, PRAME-AS, PRANCR, PRC1, PRCC, PRDX1, PREP, PREPL, PRIM1, PRIM2, PRIMPOL, PRKAB1, PRKAB1-AS1, PRKAR1A, PRKCE, PRKCI, PRKCSH, PRKDC,
PRKRIP1, PRMT3, PRMT5, PRMT5-DT, PRMT7, PRMT9, PRORP, PROSER1, PRP4K, PRPF3, PRPF31, PRPF4, PRPF40A, PRPF40B, PRPF6, PRPF8, PRPS2, PRPSAP1, PRR14, PRR29, PRR29-AS1, PRR3, PRR7, PRRC1, PRRC2A,
PRRC2C, PRRG2, PRRT1, PRSS30P, PRUNE1, PSKH1, PSMA1, PSMA2, PSMA3-AS1, PSMA7, PSMB5, PSMB7, PSMB8, PSMB9, PSMC2, PSMC3, PSMC5, PSMD1, PSMD10, PSMD13, PSMD7, PSMD7-DT, PSMD8, PSMD9, PSME3,
PSMG2, PSMG3, PSMG3-AS1, PSMG4, PSPC1, PSPH, PSTK, PTBP1, PTBP3, PTCD1, PTCD3, PTDSS2, PTEN, PTGES3, PTGES3L, PTGES3L-AARSD1, PTGR2, PTH1R, PTK7, PTMA, PTP4A2, PTPN11, PTPN18, PTPN23, PTPN23-DT,
PTPN4, PTPN6, PTPN9, PTPRN, PTPRO, PTRH1, PTRHD1, PTS, PUF60, PUM2, PUM3, PURA, PURB, PUS1, PUS10, PUS3, PUS7L, PUSL1, PWWP2A, PXN-AS1, PYCR2, PYM1, QPCTL, QRICH1, QSOX2,
QTMAN, QTRT2, R3HCC1L, R3HDM2, R3HDM2-DT, RAB10, RAB11B, RAB11B-AS1, RAB11FIP3, RAB14, RAB18, RAB1A, RAB21, RAB26, RAB27A, RAB29, RAB2A, RAB2B, RAB33B, RAB3C, RAB3GAP2, RAB40C, RAB5A, RAB5B, RAB5C,
RAB6A, RAB7A, RABAC1, RABGEF1, RABGGTA, RABGGTB, RABL6, RACGAP1, RACK1, RAD17, RAD23A, RAD50, RAD51, RAD51-AS1, RAD51AP1, RAD51C, RAD52, RAD54L, RAD9B, RAF1, RAG1, RALB, RALBP1, RALGAPA2, RALGDS,
RAN, RANBP10, RANBP2, RAP1A, RAPGEF6, RARS1, RASGRP4, RASSF1, RASSF1-AS1, RAVER1, RBBP5, RBBP8, RBFA, RBFOX2, RBIS, RBKS, RBL1, RBM12, RBM15, RBM15-AS1, RBM15B, RBM18, RBM19, RBM22, RBM25,
RBM26, RBM26-AS1, RBM28, RBM3, RBM39, RBM42, RBM45, RBM48, RBM6, RBM7, RBMX2, RBPJ, RBPJL, RBSN, RCAN1, RCHY1, RCN2, RCOR1, RDH14, RECQL5, REL, REL-DT, RELL2, RELT, RER1,
RESF1, RETREG3, REXO2, REXO4, RFC2, RFC3, RFC4, RFC5, RFESD, RFNG, RFWD3, RFX1, RFX3, RFXANK, RFXAP, RGL1, RGL2, RGMB, RGMB-AS1, RGS20, RGS5, RGS9, RHBDD1, RHBDD3, RHCE,
RHEB, RHNO1, RHOA, RHOF, RIC8A, RIC8B, RING1, RITA1, RLIM, RMC1, RMND1, RMP24, RMP64, RN7SKP192, RN7SL181P, RN7SL2, RN7SL296P, RN7SL521P, RN7SL832P, RNA5SP21, RNA5SP324, RNASEH1, RNASEH1-DT, RNASEH2A, RNASEK,
RNASEK-C17orf49, RND2, RNF11, RNF113A, RNF113B, RNF126, RNF139, RNF139-DT, RNF145, RNF166, RNF168, RNF187, RNF19A, RNF207, RNF213-AS1, RNF216, RNF216P1, RNF217, RNF220, RNF32, RNF32-DT, RNF34, RNF40, RNF41, RNF43,
RNF6, RNFT2, RNGTT, RNH1, RNMT, RNPS1, RNU2-17P, RNU2-37P, RNU4-1, RNU4-2, RNU5E-6P, RNU6-1055P, RNU6-1160P, RNU6-1276P, RNU6-2, RNU6-92P, RNU7-27P, RNVU1-2, RNVU1-21, RNVU1-3, RNVU1-6, RNY1, RNY4, ROBO3, ROCK2,
ROMO1, RORA-AS1, RPA1, RPA2, RPA3, RPAP2, RPF2, RPGRIP1L, RPIA, RPL10, RPL12, RPL13A, RPL13P5, RPL14, RPL15, RPL17, RPL17-C18orf32, RPL18, RPL18A, RPL19, RPL21, RPL22, RPL22L1, RPL23, RPL23AP79,
RPL26L1, RPL26L1-AS1, RPL27, RPL27A, RPL3, RPL31, RPL32, RPL32P3, RPL34, RPL34-DT, RPL35, RPL35A, RPL36, RPL37, RPL41, RPL5, RPL6, RPL7L1, RPL9, RPLP0, RPLP2, RPLP2P4, RPP14, RPP40, RPRD1B,
RPS12, RPS13, RPS15, RPS17, RPS18, RPS19, RPS20, RPS21, RPS21-DT, RPS24, RPS26, RPS27, RPS28, RPS29, RPS3, RPS3A, RPS5, RPS6, RPS7, RPS8, RPS9, RPTOR, RPUSD1, RRM1, RRM2B,
RRN3, RRP12, RRP15, RRP36, RRP7A, RRP8, RSAD1, RSBN1, RSL24D1, RSPH3, RSRC1, RTEL1, RTEL1-TNFRSF6B, RTF1, RTF2, RTKN, RTL10, RTL8A, RTN4, RTRAF, RTTN, RUBCN, RUNDC1, RUSF1, RUSF1-DT,
RUVBL1-AS1, RWDD2A, RWDD4, RXRB, RYK, S100A2, S100PBP, SAAL1, SACM1L, SAE1, SAFB, SAFB2, SAMD10, SAMD13, SAMD4B, SAMM50, SAP18, SAP30, SAP30-DT, SAP30BP, SAR1A, SAR1B, SARAF, SARNP, SARS2,
SART3, SASS6, SAXO2, SAXO6, SBDSP1, SBF2-AS1, SBNO1, SBNO2, SCAF1, SCAF11, SCAMP2, SCAMP4, SCAMP5, SCAP, SCARB1, SCARNA13, SCARNA16, SCLT1, SCML2, SCYL3, SDAD1, SDF2, SDF2L1, SDF4, SDHAF1,
SDHAF2, SDHAF3, SDHD, SDR39U1, SEC11A, SEC11C, SEC13, SEC14L1, SEC16A, SEC22A, SEC22C, SEC23B, SEC23IP, SEC24C, SEC31A, SEC61A1, SEC61B, SEC61G, SEC61G-DT, SECISBP2L, SEH1L, SELENOT, SEM1, SEMA3C, SEMA4B,
SENP1, SEPTIN11, SEPTIN2, SEPTIN5, SEPTIN7P11, SEPTIN7P13, SEPTIN7P2, SERBP1, SERF2, SERINC3, SERP1, SERPINB6, SERPINB9, SERPINI1, SERTAD3, SERTAD3-AS1, SESN1, SET, SETD1A, SETD3, SETDB1, SETDB2, SF3A1, SF3A3, SF3B2,
SF3B4, SF3B5, SF3B6, SFSWAP, SFT2D1, SFT2D2, SFXN5, SGF29, SGK3, SGSM1, SH2B1, SH2D6, SH2D7, SH3BGRL2, SH3BGRL3, SH3GL3, SH3GLB1, SH3YL1, SHARPIN, SHC1, SHC4, SHCBP1, SHFL, SHLD2P1, SHLD3,
SHPRH, SHQ1, SIGIRR, SIKE1, SIL1, SINHCAF, SIPA1L3, SIRT1, SIRT2, SIRT3, SIRT4, SIRT6, SIVA1, SKA3, SKAP2, SKIC2, SKIC8, SKP1, SLBP, SLC11A2, SLC16A1, SLC16A13, SLC19A2, SLC1A4, SLC20A1,
SLC22A4, SLC25A1, SLC25A12, SLC25A13, SLC25A22, SLC25A25, SLC25A26, SLC25A28, SLC25A29, SLC25A3, SLC25A32, SLC25A40, SLC25A45, SLC25A48, SLC25A51, SLC25A53, SLC25A6, SLC27A4, SLC27A5, SLC28A2-AS1, SLC30A6, SLC30A6-DT, SLC30A9, SLC31A1, SLC33A1,
SLC35A4, SLC35A5, SLC35B1, SLC35B4, SLC35E3, SLC35F2, SLC35F5, SLC36A4, SLC37A4, SLC38A10, SLC38A12, SLC39A1, SLC39A6, SLC39A7, SLC39A8, SLC3A2, SLC43A1, SLC44A1, SLC4A1AP, SLC4A2, SLC52A3, SLC5A6, SLC68A1, SLC6A6, SLC7A6,
SLC7A6OS, SLC7A7, SLC9A3-OT1, SLC9A6, SLC9B1, SLCO4A1, SLTM, SMAD7, SMAP1, SMAP2, SMARCAD1, SMARCAD1-DT, SMARCAL1, SMARCB1, SMARCC1, SMC2, SMC3, SMCHD1, SMCO4, SMG1P3, SMG7, SMG7-AS1, SMG8, SMIM10, SMIM12,
SMIM14, SMIM14-DT, SMIM2-AS1, SMIM30, SMIM7, SMPD3, SMPD4BP, SMURF1, SMYD4, SNAP23, SNAPC1, SNAPC3, SNAPC5, SNAPIN, SND1, SNHG1, SNHG10, SNHG12, SNHG15, SNHG16, SNHG17, SNHG20, SNHG21, SNHG33, SNHG4,
SNHG7, SNIP1, SNORA13, SNORA14B, SNORA16A, SNORA21, SNORA26, SNORA3A, SNORD101, SNORD118, SNORD13, SNORD15A, SNORD1C, SNORD25, SNORD26, SNORD27, SNORD43, SNORD45A, SNORD45C, SNORD54, SNORD55, SNORD58A, SNORD58B, SNORD59A, SNORD84,
SNORD96A, SNRK, SNRNP200, SNRNP27, SNRNP40, SNRPA1, SNRPA1-DT, SNRPB, SNRPB2, SNRPC, SNRPD1, SNRPD2, SNRPE, SNRPF-DT, SNRPG, SNU13, SNUPN, SNX1, SNX11, SNX12, SNX13, SNX15, SNX16, SNX17, SNX19,
SNX27, SNX29, SNX3, SNX5, SNX9, SOD1, SOD2, SON, SOS1, SOX2-OT, SOX6, SOX8, SP1, SP2, SPACA6, SPAG5, SPART, SPART-AS1, SPAST, SPATA1, SPATA7, SPATS2L, SPC24, SPCS2, SPDL1,
SPEF2, SPG21, SPHK2, SPIRE2, SPO11, SPOP, SPRED1, SPRED2, SPRING1, SPRYD4, SPSB3, SPTLC1, SPTLC2, SPTY2D1, SQLE, SQLE-DT, SRCAP, SRCAP-AS1, SRCIN1, SRD5A3, SRD5A3-AS1, SREBF2, SREK1, SRFBP1, SRP14,
SRP14-DT, SRPRA, SRPRB, SRRD, SRRM1, SRRM2, SRRM2-AS1, SRRM5, SRRT, SRSF1, SRSF10, SRSF11, SRSF2, SRSF3, SRSF4, SRSF5, SRSF6, SRSF7, SRSF8, SS18, SS18L1, SSBP1, SSBP4, SSC4D, SSNA1,
SSR1, SSR3, SSU72, SSU72-AS1, SSX2IP, ST20, ST20-MTHFS, ST3GAL2, ST7L, STAM, STAM-DT, STAM2, STARD3NL, STARD5, STARD7, STAT1, STAT6, STAU1, STEAP2, STEAP2-AS1, STIL, STIM2, STIM2-AS1, STIMATE, STIMATE-MUSTN1,
STIP1, STK11, STK25, STK32C, STK38L, STK4, STK4-DT, STK40, STMN3, STN1, STOML1, STOML2, STPG2, STRADA, STRADB, STRN3, STT3A, STT3A-AS1, STX10, STX16, STX16-NPEPL1, STX18, STX18-AS1, STX2, STX5,
STX5-DT, STXBP5-AS1, STYX, SUCLA2-AS1, SUCLG1, SUCO, SUDS3, SUGP1, SUGT1, SUGT1-DT, SUGT1P1, SUGT1P3, SUGT1P4-STRA6LP, SUGT1P4-STRA6LP-CCDC180, SULT1C2, SUMO1, SUMO2, SUPT16H, SUPT20H, SUPT3H, SUPT6H, SUPT7L, SUPV3L1, SURF6, SVIP,
SWSAP1, SWT1, SYCE3, SYCP2, SYF2, SYMPK, SYN1, SYNCRIP, SYNCRIPP1, SYNJ2BP, SYNJ2BP-COX16, SYT10, SYVN1, SZRD1, SZT2, TACR1, TADA2A, TADA3, TAF1D, TAF3, TAF4, TAF5L, TAF7, TAF8, TAF9,
TAFA2, TAL1, TAMM41, TANGO6, TAP1, TARBP2, TARDBP, TARS2, TASOR, TATDN1, TATDN3, TAX1BP1, TBC1D13, TBC1D17, TBC1D22A, TBC1D22B, TBC1D23, TBC1D25, TBC1D2B, TBC1D31, TBC1D32, TBC1D4, TBC1D8, TBC1D8-AS1, TBCCD1,
TBCEL, TBL1X, TBL2, TBL3, TBPL1, TBXAS1, TCAIM, TCEA1, TCEA2, TCEANC2, TCERG1, TCF4, TCFL5, TCP1, TCP11L2, TCTA, TCTN3, TDG, TDRD7, TDRKH, TDRKH-AS1, TEAD1, TEAD4, TEDC1, TELO2,
TENT4A, TENT4B, TEPSIN, TEX11, TEX14, TEX2, TEX261, TFAP2A, TFDP3, TFEB, TFG, TFIP11, TFIP11-DT, TFPT, TFRC, TGFBR3, TGIF1, THADA, THAP1, THAP4, THAP6, THAP8, THAP9, THAP9-AS1, THG1L,
THNSL1, THOC1, THOC2, THOC3, THRAP3, THUMPD1, THYN1, TIAL1, TICAM1, TICRR, TIFA, TIGD2, TIGD6, TIMM10, TIMM10B, TIMM17A, TIMM17B, TIMM21, TIMM22, TIMM8B, TIMM9, TINF2, TIPARP, TIPE1, TIPIN,
TIPRL, TJAP1, TJP3, TLDC2, TLE3, TLE4, TLK1, TLN1, TM2D1, TM2D3, TM7SF2, TM9SF4, TMA16, TMA7, TMBIM4, TMBIM6, TMCC1, TMCC1-DT, TMCC3, TMED1, TMED2, TMED5, TMED7, TMED7-TICAM2, TMEM101,
TMEM102, TMEM11, TMEM11-DT, TMEM115, TMEM116, TMEM128, TMEM131, TMEM135, TMEM138, TMEM144, TMEM14B, TMEM14B-DT, TMEM160, TMEM161A, TMEM161B, TMEM161B-DT, TMEM164, TMEM165, TMEM167A, TMEM167B, TMEM167B-DT, TMEM170A, TMEM170B, TMEM175, TMEM186,
TMEM198, TMEM198B, TMEM204, TMEM214, TMEM217, TMEM242, TMEM245, TMEM248, TMEM250, TMEM258, TMEM259, TMEM260, TMEM263, TMEM263-DT, TMEM267, TMEM268, TMEM38A, TMEM41A, TMEM50B, TMEM59, TMEM60, TMEM63B, TMEM67, TMEM69, TMEM70,
TMEM87A, TMEM87B, TMEM9B, TMPOP2, TMTC3, TMTC4, TMUB1, TMUB2, TMX2, TMX2-CTNND1, TMX4, TNFAIP1, TNFRSF10D, TNFSF12, TNFSF12-TNFSF13, TNIP2, TNNT1, TNPO2, TNPO3, TOE1, TOGARAM1, TOM1L2, TOMM22, TOMM40, TOMM40L,
TOMM6, TONSL, TOP2A, TOP3B, TOR1AIP1, TOX4, TP53, TP53BP1, TP53TG5, TPCN1, TPGS2, TPI1, TPI1P2, TPRA1, TPRG1L, TPT1, TRA2B, TRAF2, TRAF3, TRAF3IP3, TRAF6, TRAFD1, TRAK2, TRAP1, TRAPPC11,
TRAPPC13, TRAPPC2B, TRAPPC3, TRAPPC9, TRCR1, TRDMT1, TREML2, TREX2, TRIAP1, TRIM23, TRIM27, TRIM3, TRIM31, TRIM33, TRIM37, TRIM39, TRIM4, TRIM52, TRIP11, TRIP12, TRMO, TRMT10A, TRMT10B, TRMT10C, TRMT13,
TRMT1L, TRMT6, TRMT61B, TRMU, TRNT1, TROAP, TRPC4AP, TRPV3, TRUB1, TRUB2, TSACC, TSC1, TSC2, TSC22D2, TSC22D4, TSGA10, TSKU, TSKU-AS1, TSLIG2, TSLIG3B, TSNAX, TSNAX-DISC1, TSNAX-DT, TSNAXIP1, TSPAN1,
TSPAN10, TSPYL1, TSR1, TSSC4, TSTD2, TTBK1, TTBK2, TTC1, TTC13, TTC14, TTC14-DT, TTC16, TTC19, TTC23, TTC28, TTC28-AS1, TTC32, TTC33, TTC4, TTC41P, TTC9C, TTF1, TTI1, TTI2, TTK,
TTLL12, TTLL4, TTLL5, TUBA1A, TUBA1B, TUBA1C, TUBB4B, TUBG1, TUBGCP3, TUBGCP5, TUBGCP6, TUFM, TULP3, TUT1, TUT4, TUT7, TVP23B, TVP23C, TVP23C-CDRT4, TWF2, TWF2-DT, TXLNG, TXN2, TXNDC11, TXNDC15,
TXNDC17, TXNDC9, TXNL4A, TXNL4B, TXNRD1, TYK2, TYW1B, U2AF2, U2SURP, U2SURP-AS1, U47924.1, UBA52, UBAC1, UBALD1, UBALD2, UBAP1, UBAP2L, UBB, UBC, UBE2B, UBE2D1, UBE2D2, UBE2D3, UBE2E2-DT, UBE2F,
UBE2F-SCLY, UBE2G1, UBE2H, UBE2I, UBE2M, UBE2N, UBE2O, UBE2Q1, UBE2R2, UBE2S, UBE2T, UBE2V1, UBE2V2, UBE2W, UBE2Z, UBE3C, UBIAD1, UBL3, UBN1, UBN2, UBQLN1, UBQLN1-AS1, UBQLN4, UBR2, UBXN2B,
UBXN4, UBXN8, UCP2, UEVLD, UFD1, UFL1, UFSP2, UGDH, UGDH-AS1, UGP2, ULK4, UMAD1, UNC13A, UNC79, UNK, UNKL, UQCC3, UQCC4, UQCC6, UQCR10, UQCRC1, UQCRFS1-DT, UQCRH, URB2, URM1,
USF2, USF3, USO1, USP1, USP12, USP15, USP24, USP27X, USP27X-DT, USP28, USP3, USP31, USP32, USP36, USP37, USP39, USP4, USP42, USP48, USP54, USPL1, UTP14A, UTP15, UTP18, UTP20,
UTP23, UTP6, UVSSA, UXT, VAC14, VAMP7, VANGL2, VAPA, VAPB, VARS2, VASP, VAV2, VCP, VCPIP1, VCPKMT, VEGFA, VEZT, VHL, VIL1, VIPAS39, VIRMA, VIRMA-DT, VKORC1L1, VMA21, VPS16,
VPS18, VPS26C, VPS28, VPS29, VPS33A, VPS33B, VPS33B-DT, VPS37A, VPS37B, VPS39, VPS4B, VPS50, VPS51, VPS52, VPS72, VPS9D1, VRK1, VRK3, VSIG10, VSIG10L, VTA1, VWDE, WARS2, WARS2-AS1, WASF3,
WASH3P, WASL, WBP1, WBP2, WDPCP, WDR11, WDR11-DT, WDR13, WDR33, WDR36, WDR37, WDR4, WDR45B, WDR53, WDR54, WDR55, WDR5B, WDR5B-DT, WDR6, WDR62, WDR70, WDR74, WDR81, WDR82, WDR83,
WDR83OS, WDR87, WDR89, WDR91, WDTC1, WEE2-AS1, WFDC3, WHR1, WIPF2, WIPI2, WNT9A, WRAP53, WRNIP1, WSB1, WTAP, WWC2, XAB2, XPC, XPO1, XPO6, XPO7, XPOT, XPOTP1, XRCC4, XRCC6,
XRN2, XRRA1, XYLB, XYLT2, YAE1, YAE1-DT, YARS1, YDJC, YEATS4, YIF1B, YIPF3, YIPF6, YJU2, YJU2B, YME1L1, YOD1, YTHDC1, YTHDC2, YTHDF2, YTHDF3, YWHAG, Y_RNA, Z94721.1, Z98752.4, Z98884.1,
Z99572.1, ZAR1L, ZBED5, ZBED5-AS1, ZBED6, ZBTB21, ZBTB22, ZBTB24, ZBTB33, ZBTB35, ZBTB37, ZBTB40, ZBTB41, ZBTB43, ZBTB45, ZBTB48, ZC2HC1C, ZC3H10, ZC3H11A, ZC3H13, ZC3H14, ZC3H4, ZC3H6, ZC3H7A, ZCCHC9,
ZCWPW1, ZDHHC12, ZDHHC5, ZEB2, ZEB2-AS1, ZFAND2B, ZFAND3, ZFAND3-DT, ZFAND5, ZFAT, ZFP1, ZFP30, ZFP69B, ZFP91, ZFPL1, ZFTRAF1, ZFX, ZFX-AS1, ZFYVE1, ZFYVE19, ZFYVE26, ZFYVE27, ZFYVE28, ZGRF1, ZKSCAN2,
ZKSCAN3, ZKSCAN5, ZMAT1, ZMAT2, ZMAT5, ZMIZ2, ZMPSTE24, ZMYM2, ZMYM6, ZMYND12, ZNF10, ZNF106, ZNF12, ZNF133, ZNF134, ZNF136, ZNF140, ZNF143, ZNF143-AS1, ZNF146, ZNF16, ZNF165, ZNF169, ZNF17, ZNF174,
ZNF175, ZNF184, ZNF185, ZNF189, ZNF200, ZNF213, ZNF213-AS1, ZNF22-AS1, ZNF224, ZNF225, ZNF225-AS1, ZNF229, ZNF232, ZNF232-AS1, ZNF239, ZNF24, ZNF248, ZNF26, ZNF263, ZNF264, ZNF268, ZNF274, ZNF276, ZNF280C, ZNF285,
ZNF286A, ZNF292, ZNF3, ZNF302, ZNF316, ZNF317, ZNF320, ZNF324, ZNF331, ZNF333, ZNF337, ZNF33B, ZNF341-AS1, ZNF343, ZNF35, ZNF354A, ZNF354B, ZNF37A, ZNF37BP, ZNF383, ZNF384, ZNF391, ZNF397, ZNF398, ZNF408,
ZNF41, ZNF416, ZNF417, ZNF418, ZNF419, ZNF425, ZNF426, ZNF426-DT, ZNF428, ZNF432, ZNF436, ZNF436-AS1, ZNF443, ZNF444, ZNF446, ZNF451, ZNF460, ZNF460-AS1, ZNF473, ZNF473-AS1, ZNF48, ZNF490, ZNF500, ZNF501, ZNF521,
ZNF524, ZNF526, ZNF540, ZNF542P, ZNF543, ZNF544, ZNF547, ZNF548, ZNF549, ZNF550, ZNF552, ZNF554, ZNF555, ZNF564, ZNF565, ZNF566, ZNF56P, ZNF57, ZNF571, ZNF574, ZNF576, ZNF581, ZNF582, ZNF582-DT, ZNF584,
ZNF585B, ZNF586, ZNF587, ZNF589, ZNF593, ZNF596, ZNF597, ZNF599, ZNF606, ZNF606-AS1, ZNF628, ZNF644, ZNF646, ZNF668, ZNF669, ZNF672, ZNF674, ZNF674-AS1, ZNF677, ZNF687, ZNF687-AS1, ZNF689, ZNF7, ZNF706, ZNF721,
ZNF74, ZNF747, ZNF747-DT, ZNF749, ZNF76, ZNF764, ZNF77, ZNF770, ZNF772, ZNF780B, ZNF781, ZNF782, ZNF783, ZNF79, ZNF790, ZNF791, ZNF805, ZNF81, ZNF821, ZNF823, ZNF830, ZNF837, ZNF843, ZNF862, ZNF891,
ZNF892, ZNF92, ZNHIT3, ZNHIT6, ZNRD2, ZRANB2, ZRANB2-DT, ZSCAN12, ZSCAN18, ZSCAN22, ZSCAN25, ZSCAN26, ZSCAN32, ZSCAN5A, ZSCAN5A-AS1, ZSWIM3, ZSWIM4, ZSWIM7, ZSWIM9, ZUP1, ZW10, ZZEF1
